Phenotype: decreased spinal cord weight
Species: Mus musculus
Database: Mouse Genome Informatics, Mammalian Phenotype annotations of single-gene genotypes
Description: lower than average weight of the spinal cord
Identifier: MP:0030979
Synonyms: low spinal cord weight; reduced spinal cord weight
Parent terms: is a decreased spinal cord size

Genes whose perturbation gives this phenotype (1):
- Lama2 (laminin, alpha 2): Lama2<dy>/Lama2<dy> PMID:2989438
